Set: PMC7877356-CAM4-10-529-s001.doc-0-AKT2 AKT2
Species: Homo sapiens
Database: Enrichr library Rummagene kinases
Study: PMC7877356
Set type: gene sets mined from supplementary tables of open-access papers
Resource: https://rummagene.com/

Genes (27):
DOT1L, NSD3, ASXL1, FGFR1, RAD54L, ERCC4, PDGFRA, BRIP1, NKX2-1, MUTYH, RPTOR, GABRA6, POLD1, FAS, BCL2, CTNNB1, PTPN11, CEBPA, TNFAIP3, CCND1, GSK3B, IGF1R, JUN, MKNK1, MAPK1,
STAG2, CDH1
